Organism: Danio rerio
Source: Alliance of Genome Resources disease annotations
Evidence codes: IEA electronic annotation

Associated genes (1):
- meiob (meiosis specific with OB-fold): implicated via orthology, IEA based on MEIOB (Hsa)

Disease: spermatogenic failure 22
A spermatogenic failure that is characterized by autosomal recessive inheritance of spermatocyte maturation arrest resulting in azoospermia that has material basis in mutation in the MEIOB gene on chromosome 16p13.
Identifier: DOID:0070177
Synonyms: SPGF22
Parent terms: is a autosomal recessive disease; is a spermatogenic failure; is a azoospermia
